peptidyl-tyrosine dephosphorylation (GO:0035335)
Homo sapiens, miEAA, GO Annotations indirect mature

microRNAs (551):
hsa-let-7a-2-3p, hsa-let-7a-3p, hsa-let-7a-5p, hsa-let-7b-3p, hsa-let-7b-5p, hsa-let-7c-3p, hsa-let-7c-5p, hsa-let-7d-5p, hsa-let-7e-5p, hsa-let-7f-1-3p, hsa-let-7f-2-3p, hsa-let-7f-5p, hsa-let-7g-3p, hsa-let-7g-5p, hsa-let-7i-5p, hsa-miR-1-3p, hsa-miR-100-5p, hsa-miR-101-3p, hsa-miR-101-5p, hsa-miR-103a-2-5p, hsa-miR-106a-3p, hsa-miR-106b-5p, hsa-miR-10a-5p, hsa-miR-10b-5p, hsa-miR-1178-3p,
hsa-miR-1180-3p, hsa-miR-1185-1-3p, hsa-miR-1185-2-3p, hsa-miR-1199-3p, hsa-miR-1202, hsa-miR-1207-5p, hsa-miR-122-5p, hsa-miR-1225-3p, hsa-miR-1227-3p, hsa-miR-1229-3p, hsa-miR-1229-5p, hsa-miR-122b-5p, hsa-miR-124-3p, hsa-miR-1252-5p, hsa-miR-125a-5p, hsa-miR-125b-5p, hsa-miR-1260b, hsa-miR-1262, hsa-miR-1264, hsa-miR-1267, hsa-miR-1268a, hsa-miR-1268b, hsa-miR-1275, hsa-miR-1276, hsa-miR-1277-3p,
hsa-miR-1277-5p, hsa-miR-129-5p, hsa-miR-1293, hsa-miR-1296-3p, hsa-miR-1303, hsa-miR-130a-3p, hsa-miR-130b-3p, hsa-miR-130b-5p, hsa-miR-1321, hsa-miR-1324, hsa-miR-139-5p, hsa-miR-142-3p, hsa-miR-143-5p, hsa-miR-145-5p, hsa-miR-146a-5p, hsa-miR-148b-5p, hsa-miR-149-3p, hsa-miR-150-5p, hsa-miR-152-5p, hsa-miR-153-5p, hsa-miR-1539, hsa-miR-155-5p, hsa-miR-15a-5p, hsa-miR-15b-3p, hsa-miR-15b-5p,
hsa-miR-16-1-3p, hsa-miR-16-5p, hsa-miR-17-5p, hsa-miR-181a-5p, hsa-miR-181b-5p, hsa-miR-181c-5p, hsa-miR-181d-5p, hsa-miR-182-3p, hsa-miR-183-5p, hsa-miR-185-5p, hsa-miR-186-3p, hsa-miR-186-5p, hsa-miR-190a-3p, hsa-miR-190a-5p, hsa-miR-190b-5p, hsa-miR-1910-3p, hsa-miR-1914-5p, hsa-miR-192-3p, hsa-miR-192-5p, hsa-miR-193a-3p, hsa-miR-193b-3p, hsa-miR-194-3p, hsa-miR-194-5p, hsa-miR-195-5p, hsa-miR-197-3p,
hsa-miR-197-5p, hsa-miR-200a-3p, hsa-miR-200b-3p, hsa-miR-200c-3p, hsa-miR-202-3p, hsa-miR-203a-3p, hsa-miR-204-5p, hsa-miR-205-5p, hsa-miR-20a-5p, hsa-miR-20b-5p, hsa-miR-210-3p, hsa-miR-211-3p, hsa-miR-211-5p, hsa-miR-2114-5p, hsa-miR-2115-5p, hsa-miR-215-5p, hsa-miR-216b-3p, hsa-miR-218-1-3p, hsa-miR-218-5p, hsa-miR-219b-3p, hsa-miR-22-5p, hsa-miR-221-3p, hsa-miR-222-5p, hsa-miR-223-5p, hsa-miR-2278,
hsa-miR-23a-3p, hsa-miR-24-3p, hsa-miR-2467-3p, hsa-miR-25-3p, hsa-miR-25-5p, hsa-miR-2681-5p, hsa-miR-26a-5p, hsa-miR-26b-5p, hsa-miR-27a-3p, hsa-miR-27a-5p, hsa-miR-27b-3p, hsa-miR-27b-5p, hsa-miR-28-5p, hsa-miR-297, hsa-miR-298, hsa-miR-299-3p, hsa-miR-29a-5p, hsa-miR-300, hsa-miR-301a-3p, hsa-miR-301b-3p, hsa-miR-302a-5p, hsa-miR-302f, hsa-miR-3074-5p, hsa-miR-31-5p, hsa-miR-3115,
hsa-miR-3125, hsa-miR-3127-3p, hsa-miR-3132, hsa-miR-3135b, hsa-miR-3139, hsa-miR-3149, hsa-miR-3150b-3p, hsa-miR-3156-3p, hsa-miR-3157-5p, hsa-miR-3158-3p, hsa-miR-3163, hsa-miR-3175, hsa-miR-3190-3p, hsa-miR-3193, hsa-miR-3194-3p, hsa-miR-32-5p, hsa-miR-320a-3p, hsa-miR-328-3p, hsa-miR-328-5p, hsa-miR-329-3p, hsa-miR-331-3p, hsa-miR-335-5p, hsa-miR-338-5p, hsa-miR-340-3p, hsa-miR-342-3p,
hsa-miR-34a-5p, hsa-miR-34c-5p, hsa-miR-3606-3p, hsa-miR-361-5p, hsa-miR-3617-3p, hsa-miR-362-3p, hsa-miR-363-3p, hsa-miR-363-5p, hsa-miR-3652, hsa-miR-3662, hsa-miR-3663-5p, hsa-miR-3666, hsa-miR-367-3p, hsa-miR-367-5p, hsa-miR-3672, hsa-miR-3675-5p, hsa-miR-3677-5p, hsa-miR-3688-5p, hsa-miR-3689d, hsa-miR-3714, hsa-miR-374a-3p, hsa-miR-375-3p, hsa-miR-376a-2-5p, hsa-miR-376a-5p, hsa-miR-377-3p,
hsa-miR-377-5p, hsa-miR-381-3p, hsa-miR-3909, hsa-miR-3912-5p, hsa-miR-3916, hsa-miR-3919, hsa-miR-3924, hsa-miR-3925-5p, hsa-miR-3928-3p, hsa-miR-3941, hsa-miR-3944-5p, hsa-miR-3972, hsa-miR-3973, hsa-miR-410-3p, hsa-miR-421, hsa-miR-425-3p, hsa-miR-4257, hsa-miR-4258, hsa-miR-4265, hsa-miR-4266, hsa-miR-4269, hsa-miR-4270, hsa-miR-4275, hsa-miR-4277, hsa-miR-4280,
hsa-miR-4282, hsa-miR-4295, hsa-miR-4296, hsa-miR-4297, hsa-miR-4301, hsa-miR-4306, hsa-miR-431-5p, hsa-miR-4310, hsa-miR-4311, hsa-miR-4322, hsa-miR-4328, hsa-miR-4422, hsa-miR-4423-5p, hsa-miR-4428, hsa-miR-4430, hsa-miR-4437, hsa-miR-4438, hsa-miR-4441, hsa-miR-4447, hsa-miR-4450, hsa-miR-4458, hsa-miR-4469, hsa-miR-4472, hsa-miR-4476, hsa-miR-4480,
hsa-miR-4483, hsa-miR-4484, hsa-miR-4486, hsa-miR-4494, hsa-miR-4497, hsa-miR-449a, hsa-miR-449b-3p, hsa-miR-449b-5p, hsa-miR-4500, hsa-miR-4504, hsa-miR-4510, hsa-miR-4514, hsa-miR-4524a-3p, hsa-miR-4524b-3p, hsa-miR-4525, hsa-miR-4530, hsa-miR-4533, hsa-miR-4537, hsa-miR-454-3p, hsa-miR-455-3p, hsa-miR-455-5p, hsa-miR-4633-3p, hsa-miR-4638-5p, hsa-miR-4644, hsa-miR-4649-3p,
hsa-miR-4651, hsa-miR-4655-3p, hsa-miR-4659a-3p, hsa-miR-4659b-3p, hsa-miR-466, hsa-miR-4660, hsa-miR-4662a-5p, hsa-miR-4664-3p, hsa-miR-4665-5p, hsa-miR-4666a-3p, hsa-miR-4666a-5p, hsa-miR-4672, hsa-miR-4676-5p, hsa-miR-4677-3p, hsa-miR-4678, hsa-miR-4679, hsa-miR-4684-5p, hsa-miR-4690-5p, hsa-miR-4691-3p, hsa-miR-4692, hsa-miR-4701-3p, hsa-miR-4723-5p, hsa-miR-4728-5p, hsa-miR-4730, hsa-miR-4733-5p,
hsa-miR-4738-3p, hsa-miR-4739, hsa-miR-4753-3p, hsa-miR-4755-3p, hsa-miR-4755-5p, hsa-miR-4756-5p, hsa-miR-4763-3p, hsa-miR-4764-5p, hsa-miR-4766-3p, hsa-miR-4773, hsa-miR-4776-3p, hsa-miR-4784, hsa-miR-4787-5p, hsa-miR-4789-5p, hsa-miR-4795-5p, hsa-miR-4797-5p, hsa-miR-486-3p, hsa-miR-486-5p, hsa-miR-487a-3p, hsa-miR-489-3p, hsa-miR-491-3p, hsa-miR-493-5p, hsa-miR-494-3p, hsa-miR-497-3p, hsa-miR-499b-5p,
hsa-miR-5002-5p, hsa-miR-5006-3p, hsa-miR-5006-5p, hsa-miR-5007-5p, hsa-miR-500b-3p, hsa-miR-5010-5p, hsa-miR-5011-5p, hsa-miR-504-3p, hsa-miR-505-3p, hsa-miR-5088-5p, hsa-miR-5089-5p, hsa-miR-511-3p, hsa-miR-513a-3p, hsa-miR-513c-3p, hsa-miR-515-3p, hsa-miR-5195-3p, hsa-miR-519a-3p, hsa-miR-519b-3p, hsa-miR-519c-3p, hsa-miR-519d-3p, hsa-miR-520d-5p, hsa-miR-524-5p, hsa-miR-539-3p, hsa-miR-539-5p, hsa-miR-542-3p,
hsa-miR-548a-5p, hsa-miR-548aa, hsa-miR-548ab, hsa-miR-548ac, hsa-miR-548ad-5p, hsa-miR-548ae-5p, hsa-miR-548ak, hsa-miR-548am-5p, hsa-miR-548an, hsa-miR-548ap-3p, hsa-miR-548ap-5p, hsa-miR-548aq-5p, hsa-miR-548ar-5p, hsa-miR-548as-5p, hsa-miR-548au-3p, hsa-miR-548au-5p, hsa-miR-548ay-5p, hsa-miR-548az-5p, hsa-miR-548b-5p, hsa-miR-548bb-3p, hsa-miR-548bb-5p, hsa-miR-548c-3p, hsa-miR-548c-5p, hsa-miR-548d-3p, hsa-miR-548d-5p,
hsa-miR-548e-5p, hsa-miR-548h-3p, hsa-miR-548h-5p, hsa-miR-548i, hsa-miR-548j-5p, hsa-miR-548n, hsa-miR-548o-5p, hsa-miR-548t-3p, hsa-miR-548t-5p, hsa-miR-548w, hsa-miR-548y, hsa-miR-548z, hsa-miR-5581-5p, hsa-miR-5588-3p, hsa-miR-559, hsa-miR-567, hsa-miR-5680, hsa-miR-5691, hsa-miR-5698, hsa-miR-575, hsa-miR-576-5p, hsa-miR-582-3p, hsa-miR-583, hsa-miR-585-3p, hsa-miR-586,
hsa-miR-592, hsa-miR-597-3p, hsa-miR-597-5p, hsa-miR-599, hsa-miR-603, hsa-miR-605-5p, hsa-miR-6068, hsa-miR-607, hsa-miR-6077, hsa-miR-6079, hsa-miR-608, hsa-miR-6086, hsa-miR-6127, hsa-miR-6129, hsa-miR-6130, hsa-miR-6131, hsa-miR-6132, hsa-miR-6133, hsa-miR-6134, hsa-miR-619-3p, hsa-miR-619-5p, hsa-miR-623, hsa-miR-624-3p, hsa-miR-625-5p, hsa-miR-627-3p,
hsa-miR-627-5p, hsa-miR-630, hsa-miR-646, hsa-miR-6499-3p, hsa-miR-6500-5p, hsa-miR-6501-3p, hsa-miR-6501-5p, hsa-miR-6504-3p, hsa-miR-6506-5p, hsa-miR-651-3p, hsa-miR-6510-5p, hsa-miR-6511a-5p, hsa-miR-6516-3p, hsa-miR-6516-5p, hsa-miR-658, hsa-miR-659-3p, hsa-miR-664a-3p, hsa-miR-6715b-5p, hsa-miR-6721-5p, hsa-miR-6729-3p, hsa-miR-6731-5p, hsa-miR-6736-3p, hsa-miR-6736-5p, hsa-miR-6740-3p, hsa-miR-6741-5p,
hsa-miR-6745, hsa-miR-6747-3p, hsa-miR-6748-5p, hsa-miR-6752-5p, hsa-miR-6754-5p, hsa-miR-6756-3p, hsa-miR-6756-5p, hsa-miR-6758-5p, hsa-miR-6760-5p, hsa-miR-6766-5p, hsa-miR-6768-3p, hsa-miR-6768-5p, hsa-miR-6769a-5p, hsa-miR-6769b-5p, hsa-miR-6771-3p, hsa-miR-6783-5p, hsa-miR-6785-5p, hsa-miR-6790-3p, hsa-miR-6793-3p, hsa-miR-6795-5p, hsa-miR-6803-3p, hsa-miR-6805-3p, hsa-miR-6807-5p, hsa-miR-6808-5p, hsa-miR-6809-3p,
hsa-miR-6814-5p, hsa-miR-6821-3p, hsa-miR-6824-5p, hsa-miR-6826-5p, hsa-miR-6827-3p, hsa-miR-6832-3p, hsa-miR-6836-5p, hsa-miR-6842-5p, hsa-miR-6843-3p, hsa-miR-6847-3p, hsa-miR-6848-3p, hsa-miR-6851-5p, hsa-miR-6852-3p, hsa-miR-6856-3p, hsa-miR-6856-5p, hsa-miR-6857-5p, hsa-miR-6858-3p, hsa-miR-6859-5p, hsa-miR-6864-3p, hsa-miR-6867-5p, hsa-miR-6870-3p, hsa-miR-6870-5p, hsa-miR-6872-3p, hsa-miR-6873-5p, hsa-miR-6874-3p,
hsa-miR-6874-5p, hsa-miR-6875-3p, hsa-miR-6876-5p, hsa-miR-6878-5p, hsa-miR-6880-5p, hsa-miR-6883-5p, hsa-miR-6885-5p, hsa-miR-6887-5p, hsa-miR-6890-5p, hsa-miR-6893-5p, hsa-miR-7-5p, hsa-miR-708-5p, hsa-miR-7106-3p, hsa-miR-7109-5p, hsa-miR-7110-5p, hsa-miR-7111-5p, hsa-miR-7151-3p, hsa-miR-7152-5p, hsa-miR-7156-3p, hsa-miR-7157-5p, hsa-miR-744-3p, hsa-miR-744-5p, hsa-miR-760, hsa-miR-769-5p, hsa-miR-7702,
hsa-miR-7845-5p, hsa-miR-7847-3p, hsa-miR-7850-5p, hsa-miR-7851-3p, hsa-miR-8055, hsa-miR-8064, hsa-miR-8085, hsa-miR-8485, hsa-miR-891a-3p, hsa-miR-924, hsa-miR-92a-1-5p, hsa-miR-92a-2-5p, hsa-miR-92a-3p, hsa-miR-92b-3p, hsa-miR-93-3p, hsa-miR-93-5p, hsa-miR-936, hsa-miR-939-3p, hsa-miR-940, hsa-miR-942-5p, hsa-miR-95-5p, hsa-miR-96-5p, hsa-miR-98-3p, hsa-miR-98-5p, hsa-miR-99a-3p,
hsa-miR-99b-3p
